Organism: Homo sapiens
Source: miEAA, miRTarBase mature

microRNAs (1):
hsa-miR-26b-5p

microRNA set: OR1A2
